Set: mRNA polyadenylation (GO:0006378)
Species: Saccharomyces cerevisiae
Database: YeastEnrichr library GO Biological Process 2018
Set type: genes annotated to a Gene Ontology biological process

Genes (22):
CFT1, CFT2, CLP1, FIP1, FIR1, HRP1, IPA1, MPE1, NAB2, PAP1, PAP2, PCF11, PFS2, PTA1, PTI1, RNA14, RNA15, SEN1, SSU72, TRF5, YSH1, YTH1
